Organism: Mus musculus
Source: DoRothEA, low-confidence levels D and E
Confidence scale: A (highest, curated) to E (lowest, predicted from motifs or co-expression)

Confidence E, positive mode of regulation (190):
1110059G10Rik, 2210016L21Rik, 5730455P16Rik, Aar2, Abraxas2, Airim, Amotl2, Ankrd40, Arhgap35, Asb8, Atmin, Atrn, Atxn1l, Atxn7l3b, BC004004, Bcl9, Brf2, Cbll1, Ccdc71, Ccdc8, Ccdc87, Ccnj, Champ1, Chd8, Ckap5,
Clp1, Coq7, Cstf1, Ctr9, D5Ertd579e, Dbr1, Dcaf7, Dcbld2, Dclre1a, Ddx28, Dis3l, Dnajc30, Dolk, Dpf2, Dstyk, Elac1, Enox2, Epm2a, Ercc4, Exo5, Exog, Fam13b, Fam168b, Fbxo21, Fbxo38,
Fech, Fen1, Fubp3, Gcc1, Gosr1, Gpr107, Gsk3b, Gspt2, Gtf3c4, Herc2, Hif1an, Htatsf1, Huwe1, Iars2, Ice1, Ift70a1, Ift70a2, Ift70b, Inca1, Ipo9, Ireb2, Kat14, Kat5, Kbtbd4, Kctd18,
Kdm3b, Kdm4d, Kif24, Kifbp, Klhl11, Lancl1, Lancl2, Larp7, Lcmt2, Mad2l1, Mad2l1bp, Magee1, Map10, Masp2, Med1, Med29, Megf8, Mettl16, Mif4gd, Mocs3, Mpzl2, Mrm2, Mrs2, Mtor, Naif1,
Nhlrc3, Nlrx1, Nsd1, Nudt16, Nudt16l2, Nup133, Patz1, Pdik1l, Pdpk1, Pex3, Pik3r1, Pofut1, Prdm11, Prmt6, Qng1, Rabgap1, Rad17, Rad50, Rad54l2, Rbbp4, Rbm15b, Rmdn1, Rnf14, Rnf26, Rprd2,
Rptor, Rtl6, Sall2, Scaf8, Sec22c, Setd1b, Slc35b4, Smcr8, Snrnp200, Srr, Supt16, Suv39h1, Sync, Tbcc, Tecpr2, Tfdp2, Tgfbrap1, Tirap, Tmem185b, Tmem192, Tmem220, Tmem248, Tmx4, Tpr, Trim24,
Trim44, Trmo, Tspan3, Tspyl5, Tstd2, Tubgcp5, Urod, Usp19, Usp27x, Usp34, Vapb, Virma, Washc5, Wdr35, Zbed3, Zbtb39, Zbtb6, Zc3h10, Zc3h13, Zfp174, Zfp212, Zfp287, Zfp3, Zfp407, Zfp629,
Zfp65, Zfp689, Zfp740, Zfp763, Zfp764, Zfp764l1, Zfp94, Zfy1, Zfy2, Zhx3, Zik1, Zkscan5, Zmynd11, Zscan25, Zscan29

Transcription factor: Zkscan2 (zinc finger with KRAB and SCAN domains 2)
